dihydrofolic acid binding
Rattus norvegicus, Gene Ontology annotations

Binding to dihydrofolic acid, a folic acid in which the bicyclic pteridine structure is in the dihydro, partially reduced form; they are intermediates in folate metabolism and are reduced to their tetrahydro, reduced forms.

Identifier: GO:0051871
Parent terms: is a carboxylic acid binding; is a modified amino acid binding; is a heterocyclic compound binding
Aspect: molecular function
Evidence codes: IDA direct assay

Genes annotated directly (1):
- Dhfr (dihydrofolate reductase): enables, IDA PMID:3970530
